Organism: Schizosaccharomyces pombe
Source: Gene Ontology annotations
Aspect: molecular function
Evidence codes: IBA biological aspect of ancestor; IDA direct assay; IEA electronic annotation

Genes annotated directly (1):
- sry1: enables, IDA PMID:19155267; IDA PMID:19640845; IDA PMID:24314397; IEA; 1 more

GO term: serine racemase activity
Catalysis of the reaction: L-serine = D-serine.
Identifier: GO:0030378
Parent terms: is a amino-acid racemase activity
